Organism: Homo sapiens
Source: miEAA, Cellular miRNAome Highly expressed mature

microRNAs (14):
hsa-let-7i-5p hsa-miR-92a-3p hsa-miR-21-5p hsa-miR-148a-3p hsa-let-7a-5p hsa-miR-10b-5p hsa-miR-30d-5p hsa-miR-22-3p hsa-miR-26a-5p hsa-let-7f-5p hsa-miR-146a-5p hsa-miR-181a-5p hsa-miR-10a-5p hsa-miR-191-5p

microRNA set: Highly expressed in Melanocyte
